# COPI-coated vesicle membrane (GO:0030663)

Organism: Caenorhabditis elegans
Source: WormEnrichr library GO Cellular Component 2018
Set type: genes annotated to a Gene Ontology cellular component

Genes (9):
- copa-1 (Coatomer subunit alpha)
- copb-1 (Coatomer subunit beta)
- copb-2 (putative coatomer subunit beta')
- copd-1 (putative coatomer subunit delta)
- cope-1 (Coatomer subunit epsilon)
- copg-1 (Coatomer subunit gamma;putative coatomer subunit gamma)
- copz-1 (putative coatomer subunit zeta)
- rfgp-2 (ARF GTPase activating Protein)
- Y41C4A.11 (LITAF domain-containing protein)
